cerebrooculofacioskeletal syndrome 4
Homo sapiens, Alliance of Genome Resources disease annotations

A cerebrooculofacioskeletal syndrome that has material basis in homozygous or compound heterozygous mutation in the ERCC1 gene on chromosome 19q13.

Identifier: DOID:0080914
Synonyms: COFS4; ERCC1-related condition; ERCC1-RELATED DISORDERS
Parent terms: is a cerebrooculofacioskeletal syndrome; is a arthrogryposis multiplex congenita; is a intellectual disability; is a cataract; is a Craniofacial Abnormalities
Evidence codes: IAGP association of genotype and phenotype

Associated genes (1):
- ERCC1 (ERCC excision repair 1, endonuclease non-catalytic subunit): implicated, IAGP
